Organism: Homo sapiens
Source: Enrichr library UK Biobank GWAS v1 (part 1 of 2)
Set type: genes mapped to variants associated with a trait
Resource: https://www.ukbiobank.ac.uk/tag/gwas/

Genes (3993):
AACS, AADAT, AANAT, ABCA1, ABCA12, ABCA13, ABCA4, ABCA8, ABCC1, ABCC12, ABCC4, ABCC9, ABCF2, ABCG1, ABCG2, ABHD11, ABHD16B, ABI3BP, ABL1, ABLIM1, ABLIM2, ABLIM3, ABR, ABRAXAS1, ABTB2,
ABTB3, ACAP2, ACBD6, ACKR3, ACO1, ACOT11, ACOXL, ACP5, ACSBG2, ACSF3, ACSL1, ACSL4, ACSL5, ACSM1, ACSM2A, ACSM6, ACSS2, ACSS3, ACTA2, ACTBL2, ACTC1, ACTL7B, ACTN4, ACTR2, ACTR3,
ACTR3B, ACTRT1, ACTRT3, ACVR1, ACVR2A, ACYP2, ADA, ADAM12, ADAM19, ADAM2, ADAM23, ADAM29, ADAM32, ADAM9, ADAMTS15, ADAMTS16, ADAMTS17, ADAMTS18, ADAMTS19, ADAMTS2, ADAMTS20, ADAMTS4, ADAMTS5, ADAMTS6, ADAMTS7,
ADAMTS8, ADAMTS9, ADAMTSL1, ADAMTSL3, ADAP1, ADARB1, ADARB2, ADCK1, ADCY1, ADCY2, ADCY4, ADCY5, ADCY8, ADCYAP1, ADD3, ADGRA1, ADGRA3, ADGRB2, ADGRB3, ADGRF1, ADGRG6, ADGRL1, ADGRL2, ADGRL3, ADGRL4,
ADGRV1, ADH6, ADIRF, ADK, ADNP, ADPGK, ADRA1A, ADRA1D, ADRA2C, ADRB1, AEBP2, AFF1, AFF2, AFF3, AFG3L2, AFM, AGAP1, AGBL3, AGBL4, AGGF1, AGK, AGO2, AGPAT3, AGPAT4, AGR3,
AGRN, AHCTF1, AHCY, AIG1, AIPL1, AJAP1, AK3, AK4, AK5, AKAIN1, AKAP11, AKAP13, AKAP6, AKIRIN2, AKR1B10, AKR1C1, AKR1D1, AKT3, AKTIP, ALCAM, ALDH1A1, ALDH1A2, ALDH1B1, ALDH3A2, ALDH3B2,
ALDOA, ALG10, ALKBH3, ALOX5AP, ALPK1, ALPK2, ALPK3, AMBRA1, AMER1, AMMECR1L, AMOT, AMTN, AMY1C, AMZ1, ANAPC1, ANAPC7, ANGPT1, ANGPT2, ANGPTL5, ANK1, ANK2, ANK3, ANKAR, ANKFN1, ANKH,
ANKIB1, ANKRD11, ANKRD18A, ANKRD26, ANKRD30A, ANKRD30B, ANKRD34C, ANKRD44, ANKRD50, ANKRD7, ANKS1A, ANKS1B, ANO1, ANO3, ANO4, ANO5, ANO6, ANTXR1, ANTXR2, ANXA1, ANXA13, ANXA2, ANXA3, AOAH, AOPEP,
AP1B1, AP1S2, AP1S3, AP2A2, AP4E1, AP4S1, APBB1IP, APC, APCDD1, APCDD1L, APCS, API5, APOA5, APOBEC4, APOL3, APOL4, APOOL, APP, APRG1, AR, ARAP2, ARB2A, ARC, ARFGEF3, ARGLU1,
ARHGAP10, ARHGAP12, ARHGAP15, ARHGAP18, ARHGAP19-SLIT1, ARHGAP21, ARHGAP24, ARHGAP26, ARHGAP42, ARHGAP6, ARHGEF26, ARHGEF28, ARHGEF4, ARHGEF6, ARHGEF7, ARID1B, ARID5B, ARL1, ARL15, ARL4A, ARL4C, ARL5B, ARL6IP6, ARMC1, ARMC5,
ARMH1, ARMH4, ARNT2, ARPP21, ARRB1, ARRDC3, ARRDC4, ARSH, ARX, ASAP1, ASB1, ASB9, ASCC3, ASIC1, ASIC2, ASNS, ASPG, ASPH, ASPM, ASPSCR1, ASTN1, ASTN2, ASXL1, ATAD2, ATAD3B,
ATE1, ATF7, ATG10, ATG12, ATG16L1, ATG3, ATG4B, ATG4C, ATOH1, ATOH8, ATOSA, ATOX1, ATP10A, ATP10B, ATP11B, ATP13A3, ATP13A4, ATP1B1, ATP1B4, ATP2A3, ATP2B1, ATP2B2, ATP2B3, ATP5MC3, ATP5MF,
ATP6AP1L, ATP6V0A2, ATP6V0A4, ATP6V0D2, ATP6V0E2, ATP6V1A, ATP6V1C1, ATP6V1C2, ATP6V1H, ATP8A1, ATP8A2, ATP8B4, ATP9B, ATRN, ATRNL1, ATXN1, ATXN10, ATXN2, ATXN7L1, ATXN7L3B, AUH, AUTS2, AVEN, AVPR2, AXL,
AZGP1, B3GALT1, B3GLCT, B3GNT7, B4GALT1, BABAM2, BACE2, BACH1, BACH2, BAG3, BAG6, BANF2, BANK1, BARHL2, BARX2, BASP1, BAZ2B, BBOX1, BBS10, BBS5, BBX, BCAR3, BCAS1, BCAS3, BCAT2,
BCHE, BCKDHB, BCL11A, BCL2L10, BCL2L14, BCL6, BCOR, BCORL1, BDKRB2, BDNF, BEGAIN, BEND4, BEST3, BHLHE22, BICC1, BIK, BIRC2, BIRC6, BIVM-ERCC5, BLCAP, BLID, BLOC1S5, BLTP1, BMAL1, BMERB1,
BMP1, BMP15, BMP2, BMP4, BMP5, BMP7, BMPR1A, BMPR1B, BMPR2, BMS1, BNC2, BNIP2, BOC, BOD1, BOD1L1, BOD1L2, BORCS5, BPIFB4, BPNT2, BPTF, BRDT, BRINP1, BRINP2, BRINP3, BRK1,
BRME1, BRMS1L, BSN, BSX, BTBD17, BTBD3, BTBD8, BTBD9, BTC, BTG1, BTRC, BUD13, C10orf90, C11orf58, C11orf65, C11orf87, C12orf42, C16orf95, C17orf75, C18orf54, C19orf44, C1GALT1, C1orf87, C1orf94, C1QTNF3,
C1QTNF7, C20orf96, C22orf15, C2CD4A, C2orf80, C3, C3orf80, C4orf33, C5orf15, C5orf24, C5orf63, C6orf118, C6orf89, C7, C7orf25, C7orf33, C8orf17, C8orf34, C8orf48, C9, CA1, CA10, CA2, CA5B, CA7,
CA8, CAAP1, CACNA1A, CACNA1B, CACNA1C, CACNA1E, CACNA1H, CACNA2D1, CACNA2D3, CACNB2, CACNB4, CACNG3, CAD, CADM1, CADM2, CADPS, CALB1, CALCR, CALCRL, CALM1, CALML3, CALN1, CAMK1G, CAMK2D, CAMK4,
CAMKMT, CAMSAP1, CAMTA1, CAPN1, CAPN2, CAPRIN1, CAPZB, CARD8, CARF, CARMIL1, CARTPT, CASK, CASP10, CASP7, CATSPER2, CBLB, CBLL2, CBLN1, CBLN2, CBLN4, CBR3, CC2D2B, CCBE1, CCDC102B, CCDC125,
CCDC141, CCDC144NL, CCDC148, CCDC158, CCDC160, CCDC170, CCDC171, CCDC174, CCDC178, CCDC179, CCDC3, CCDC34, CCDC39, CCDC40, CCDC54, CCDC57, CCDC59, CCDC60, CCDC61, CCDC7, CCDC71L, CCDC8, CCDC85A, CCDC85C, CCDC88C,
CCDC90B, CCDC91, CCDC93, CCER1, CCL15, CCL28, CCN3, CCN5, CCNA1, CCNB1, CCNC, CCND1, CCND3, CCNE1, CCNF, CCNG1, CCNG2, CCNJ, CCNK, CCNL1, CCR3, CCSER1, CCSER2, CCT4, CCT8L2,
CD109, CD163, CD180, CD1C, CD226, CD28, CD300LG, CD33, CD36, CD3D, CD6, CD82, CD83, CD86, CD8B, CD9, CD96, CDC42, CDC42BPA, CDC42EP3, CDC5L, CDC7, CDC73, CDCP1, CDH10,
CDH11, CDH12, CDH13, CDH18, CDH19, CDH2, CDH22, CDH23, CDH4, CDH5, CDH6, CDH7, CDH8, CDH9, CDHR2, CDHR3, CDIN1, CDK12, CDK13, CDK14, CDK15, CDK19, CDK5RAP2, CDKAL1, CDKL1,
CDR1, CDRT4, CDS1, CDYL, CEACAM21, CEACAM6, CEBPA, CECR2, CELA1, CELF2, CELF4, CELF6, CENPA, CENPC, CENPE, CEP112, CEP128, CEP152, CEP170, CEP192, CEP295, CEP43, CEP57L1, CEP68, CEP78,
CEP83, CERKL, CERS3, CERS4, CES5A, CETN3, CFAP20, CFAP299, CFAP418, CFAP47, CFAP54, CFAP61, CFAP92, CFHR3, CFLAR, CFTR, CHAT, CHCHD2, CHCHD4, CHD1, CHD1L, CHD2, CHD3, CHD5, CHD6,
CHD7, CHD9, CHEK1, CHGB, CHIC2, CHL1, CHMP4B, CHMP7, CHN2, CHODL, CHORDC1, CHRDL1, CHRM2, CHRM3, CHST11, CHST13, CHST15, CHST9, CHSY3, CHTF18, CHURC1, CIPC, CIROZ, CITED2, CITED4,
CLASP1, CLASP2, CLBA1, CLCN4, CLCN5, CLCN7, CLDN12, CLEC14A, CLEC19A, CLINT1, CLIP2, CLIP4, CLMB, CLMN, CLRN3, CLSTN2, CLVS1, CLVS2, CLXN, CMC1, CMKLR1, CMPK2, CNBD1, CNIH3, CNKSR2,
CNKSR3, CNNM1, CNNM2, CNOT1, CNOT11, CNOT7, CNTLN, CNTN3, CNTN4, CNTN5, CNTN6, CNTNAP2, CNTNAP4, CNTNAP5, CNTRL, COBL, COBLL1, COG4, COG5, COG6, COL10A1, COL15A1, COL19A1, COL22A1, COL23A1,
COL24A1, COL25A1, COL26A1, COL2A1, COL3A1, COL4A1, COL5A1, COL5A3, COL8A1, COL9A2, COLEC11, COP1, COPRS, COPS7A, COPZ2, COQ9, CORO2B, COX10, COX16, COX18, COX7A2L, COX7C, COXFA4, CPE, CPEB2,
CPEB3, CPED1, CPM, CPNE4, CPOX, CPPED1, CPQ, CPS1, CPSF2, CPSF6, CPSF7, CPT1A, CPXCR1, CR1, CR1L, CR2, CRACD, CRACDL, CRADD, CRB1, CRBN, CREB5, CREM, CRHR1, CRIM1,
CROT, CRTAC1, CRYBA4, CRYBB2, CRYL1, CRYM, CSF2RB, CSHL1, CSMD1, CSMD2, CSMD3, CSNK1G3, CSNK2A3, CSRNP3, CST2, CSTF2T, CT83, CTAGE1, CTBP1, CTDP1, CTDSPL, CTLA4, CTNNA2, CTNNA3, CTNNB1,
CTNNBIP1, CTNND2, CTSB, CTTN, CTTNBP2NL, CTXN3, CUBN, CUL4A, CUL5, CUX1, CWC22, CWF19L2, CWH43, CX3CR1, CXADR, CXCL1, CXCL13, CXCL2, CXCR4, CXorf66, CXXC4, CXXC5, CYB5B, CYB5R4, CYBRD1,
CYCS, CYLC1, CYLC2, CYP1A2, CYP1B1, CYP26A1, CYP26B1, CYP2B6, CYP2C9, CYP2J2, CYP4A11, CYP4F12, CYP4F22, CYRIA, CYRIB, CYTH1, CYYR1, DAAM1, DAAM2, DAB1, DAB2, DAB2IP, DACH1, DACH2, DAOA,
DAPP1, DAZL, DBF4, DBX1, DCAF12, DCAF12L1, DCAF12L2, DCAF13, DCAF4, DCAF8, DCAF8L2, DCC, DCDC2C, DCHS1, DCHS2, DCLK2, DCN, DCP1A, DCT, DCTD, DCUN1D1, DDAH1, DDI1, DDR2, DDX10,
DDX17, DDX18, DDX50, DDX53, DDX60L, DEFB112, DEGS1, DELEC1, DENND1A, DENND1B, DENND5A, DEPDC1B, DEPDC5, DESI2, DGCR2, DGKB, DGKI, DHCR24, DHDDS, DHRS2, DHX15, DHX35, DHX57, DIAPH2, DIAPH3,
DIO2, DIO3, DIP2B, DIP2C, DIPK2A, DIPK2B, DIRAS2, DIRC1, DIRC3, DIS3L2, DISC1, DISP1, DISP3, DKK2, DLC1, DLEC1, DLEU1, DLEU7, DLG1, DLG2, DLG5, DLGAP1, DLGAP2, DLGAP4, DLL1,
DMAC1, DMD, DMGDH, DMRT2, DMRTA1, DMXL1, DNAH1, DNAH11, DNAH12, DNAH3, DNAH5, DNAJB12, DNAJB6, DNAJC1, DNAJC15, DNAJC16, DNAJC6, DNASE1, DNASE1L3, DNER, DNM3, DNMT1, DOCK10, DOCK11, DOCK2,
DOCK4, DOCK8, DOCK9, DOHH, DOK4, DOK5, DPF1, DPH5, DPH6, DPH7, DPP10, DPP4, DPP6, DPP8, DPPA4, DPT, DPY19L2, DPYD, DRAM1, DRAM2, DRD2, DRD5, DRP2, DSC2, DSC3,
DSCAM, DSCAML1, DSCR8, DSEL, DSPP, DST, DTD1, DTHD1, DTNA, DTNB, DTWD2, DUSP10, DUSP11, DUSP14, DUSP16, DUSP26, DUSP29, DUSP4, DUSP6, DUXA, DYDC1, DYM, DYNC1I1, DYNC1I2, DYNC2H1,
DYNC2LI1, DYNLRB2, DYNLT1, DYRK2, DYSF, E2F6, E2F7, E2F8, EBF1, EBF2, EBF3, ECE1, ECM2, ECT2L, EDA, EDA2R, EDARADD, EDEM1, EDEM3, EDIL3, EDN1, EDNRA, EEF1E1, EEF2KMT, EEPD1,
EFCAB11, EFCC1, EFHB, EFL1, EFNA4, EFNA5, EFNB2, EFR3A, EGFL6, EGFR, EGLN1, EGLN3, EGR2, EHBP1, EHD3, EHMT1, EI24, EIF2B3, EIF3E, EIF3H, EIF4EBP1, EIF4G3, EIF5A2, EIPR1, ELAC2,
ELAVL2, ELF3, ELFN1, ELK3, ELL, ELMO1, ELMO2, ELOVL6, ELP4, EMB, EMC2, EMCN, EMILIN3, EML6, EMP1, EMP2, EMX2, EN1, EN2, ENC1, ENOX1, ENOX2, ENPEP, ENPP1, ENPP6,
ENPP7, ENTPD3, ENTPD5, ENTPD6, ENTREP1, ENTREP2, EPB41L4A, EPB41L4B, EPCIP, EPHA10, EPHA3, EPHA4, EPHA5, EPHA6, EPHA7, EPHB1, EPHB2, EPS8, EPX, ERBB4, ERC1, ERC2, ERCC1, ERCC4, ERCC6L2,
ERI1, ERICH1, ERMARD, ERO1B, ERVMER34-1, ESCO2, ESR1, ESRP1, ESRRG, ESYT2, ETAA1, ETFA, ETFBKMT, ETNK1, ETNPPL, ETS1, ETS2, ETV1, ETV3L, ETV6, EVA1A, EVC2, EXD3, EXOC2, EXOC4,
EXOC5, EXOC6B, EXOSC1, EXOSC6, EXOSC9, EXT1, EXT2, EXTL3, EYA1, EYA2, EYA3, EYA4, EYS, EZH2, F10, F13A1, F2, F2RL2, FAAH, FABP5, FAIM2, FAM107A, FAM110B, FAM110C, FAM111B,
FAM120B, FAM124A, FAM124B, FAM131B, FAM133A, FAM135B, FAM13B, FAM13C, FAM153A, FAM153B, FAM156A, FAM171A1, FAM174A, FAM174B, FAM177A1, FAM180A, FAM181B, FAM199X, FAM204A, FAM20A, FAM20B, FAM20C, FAM216B, FAM227A, FAM241A,
FAM241B, FAM3C, FAM47A, FAM50B, FAM81A, FAM9B, FAN1, FANCL, FAR2, FARP1, FARP2, FARS2, FAT1, FAT3, FAT4, FAXC, FBLN5, FBN2, FBN3, FBXL4, FBXL7, FBXL9P, FBXO15, FBXO16, FBXO2,
FBXO24, FBXO32, FBXO33, FBXO4, FBXO8, FBXW11, FCHO2, FCRL4, FDX1, FEM1C, FER, FERMT1, FERMT2, FEZ2, FEZF1, FGB, FGD3, FGD4, FGD5, FGF10, FGF12, FGF13, FGF14, FGF23, FGF9,
FGFR2, FGGY, FGL1, FGL2, FHIP1A, FHIP2A, FHIT, FHL2, FHOD3, FIBIN, FICD, FIG4, FIGN, FILIP1, FKBP1C, FKBP3, FLRT2, FLRT3, FLT1, FLT4, FMN1, FMN2, FMNL1, FMNL2, FMR1,
FN1, FN3KRP, FNDC1, FNDC9, FOCAD, FOLH1, FOLR3, FOXB1, FOXB2, FOXD2, FOXF1, FOXG1, FOXJ2, FOXK1, FOXN1, FOXN2, FOXN3, FOXO3, FOXP1, FOXP2, FOXQ1, FPR3, FREM1, FREM2, FRG1,
FRK, FRMD1, FRMD4A, FRMD5, FRMD6, FRMPD1, FRMPD3, FRMPD4, FRY, FRYL, FRZB, FSCB, FSD2, FSHB, FSIP2, FST, FSTL1, FSTL4, FSTL5, FTMT, FUT8, FUT9, FXR1, FXYD6, FYN,
FZD10, FZD8, G2E3, GAB1, GAB2, GABBR2, GABPB2, GABRA1, GABRB1, GABRB2, GABRG1, GABRG2, GABRG3, GAD2, GALC, GALK2, GALNT1, GALNT13, GALNT15, GALNT16, GALNT17, GALNT18, GALNT6, GALNT9, GALNTL6,
GALR1, GALR2, GAN, GAREM1, GARIN1B, GAS6, GAS7, GASK1B, GATA3, GATA5, GATB, GBE1, GBP4, GC, GCFC2, GCLC, GCNT1, GCNT2P1, GCSAML, GDA, GDAP2, GDF10, GDF6, GDNF, GDPD1,
GDPD4, GEMIN8, GET1, GFI1B, GFM1, GFOD1, GFRA1, GFRA2, GGTLC1, GHITM, GHR, GIGYF2, GIMAP4, GIMAP5, GIPC2, GJA1, GJA4, GJB1, GK, GK2, GKN1, GLDC, GLDN, GLG1, GLI2,
GLI3, GLIPR1L1, GLIS3, GLRA1, GLRA3, GLRX5, GLS, GLT1D1, GLUD2, GLUL, GLYATL1, GMDS, GNA12, GNAL, GNAO1, GNG12, GNG4, GNG7, GNGT1, GNLY, GNPAT, GNPDA2, GOLGA4, GOLGA6D, GOLGA8B,
GOLIM4, GOT2, GPAM, GPATCH2, GPATCH2L, GPBP1, GPC1, GPC3, GPC5, GPC6, GPD1L, GPHN, GPM6A, GPR107, GPR137C, GPR146, GPR149, GPR156, GPR158, GPR161, GPR22, GPR26, GPR35, GPR37, GPR65,
GPR75-ASB3, GPR82, GPRASP1, GPRC5B, GPRIN3, GPX7, GRAMD2B, GRB14, GREB1L, GRHL2, GRHL3, GRIA1, GRIA3, GRIA4, GRID1, GRID2, GRID2IP, GRIK1, GRIK2, GRIK3, GRIN2A, GRIN2B, GRIN3A, GRIP1, GRK5,
GRK7, GRM1, GRM3, GRM4, GRM5, GRM7, GRM8, GRXCR1, GSDMC, GSE1, GSG1L, GSTCD, GSX1, GTSCR1, GUCA2B, GUCY1A2, GULP1, GXYLT2, GYG1, GYPB, GYPC, H2AB1, H2AZ1, H2BC12, H2BC5,
HAAO, HABP2, HACE1, HACL1, HAND1, HAND2, HAPLN1, HAPLN3, HAPSTR1, HAS2, HBB, HBS1L, HCN1, HCRTR2, HDAC2, HDAC4, HDAC9, HDGFL1, HDX, HEATR9, HECTD4, HECW1, HECW2, HELLS, HEMK2,
HEPH, HEPHL1, HERC1, HERC3, HES1, HEXB, HEY1, HEY2, HFM1, HGF, HGSNAT, HHIP, HHIPL2, HIBADH, HIBCH, HIF1A, HIP1, HIPK2, HIPK3, HIVEP2, HIVEP3, HLA-DPB1, HLX, HMBOX1, HMCN1,
HMCN2, HMGA2, HMGCLL1, HMGN5, HMHB1, HMOX1, HNF4G, HNRNPA3, HNRNPL, HOATZ, HOXB1, HPD, HPS5, HPSE2, HRH4, HRK, HS3ST1, HS3ST2, HS3ST3A1, HS3ST3B1, HS3ST4, HS3ST5, HS6ST1, HS6ST2, HS6ST3,
HSD17B12, HSD3B1, HSDL2, HSF2, HSH2D, HSPA13, HSPA9, HSPB3, HTR1A, HTR1B, HTR1E, HTR2C, HTR4, HTR7, HUNK, HYAL4, HYOU1, IARS2, ICA1, ICAM2, ICE1, ICOSLG, ID1, ID2, ID4,
IDH2, IDO1, IDS, IER3IP1, IER5, IER5L, IFI27L2, IFITM3, IFNE, IFNG, IFNGR1, IFRD2, IFT122, IFT70A, IFT80, IFT88, IFTAP, IGDCC3, IGF1, IGF1R, IGF2BP1, IGF2BP2, IGF2R, IGFBP7, IGLL1,
IGSF11, IGSF21, IGSF6, IKBKB, IKZF2, IKZF4, IL15, IL18RAP, IL1R1, IL1RAP, IL1RAPL1, IL2, IL20, IL20RB, IL22, IL33, IL40, IL4R, IL7, IMMP2L, IMPA2, IMPG1, INAVA, ING1, ING3,
INHBA, INPP4B, INPP5A, INSC, INSIG1, INSM2, INSRR, INSYN2A, INSYN2B, INTS10, INTS7, INTU, INVS, IPCEF1, IPMK, IPO11, IPO8, IQCH, IQCJ-SCHIP1, IQCK, IQSEC1, IRAG2, IRAK1BP1, IRF2, IRF2BPL,
IRS1, IRX1, IRX2, IRX2-DT, IRX3, IRX4, ISG20, ISL1, ISL2, ISOC1, ISX, ITFG1, ITGA1, ITGAE, ITGB3, ITGB6, ITGB8, ITGBL1, ITIH5, ITLN2, ITPR1, ITPR2, IVNS1ABP, IZUMO3, JAK2,
JAM3, JAZF1, JRKL, JUNB, KALRN, KANK1, KANSL1L, KATNA1, KAZN, KBTBD11, KBTBD8, KCNA4, KCNA5, KCNAB1, KCNAB2, KCNB2, KCNC2, KCNC4, KCND2, KCNE2, KCNE4, KCNH5, KCNH7, KCNH8, KCNIP1,
KCNIP4, KCNJ12, KCNJ15, KCNJ16, KCNJ2, KCNJ3, KCNJ6, KCNJ8, KCNK10, KCNK2, KCNK9, KCNMA1, KCNMB2, KCNN2, KCNQ1, KCNQ3, KCNQ5, KCNT2, KCNU1, KCNV1, KCTD12, KCTD15, KCTD16, KCTD2, KCTD7,
KCTD8, KDM2B, KDM4C, KDM5B, KDM6A, KDM8, KDSR, KHDRBS2, KHDRBS3, KIAA0040, KIAA0087, KIAA0232, KIAA0319, KIAA0586, KIAA0753, KIAA0825, KIAA1210, KIAA1217, KIDINS220, KIF12, KIF13A, KIF14, KIF16B, KIF18B, KIF20B,
KIF26B, KIF27, KIF2A, KIF2B, KIF4B, KIF5A, KIR3DX1, KIRREL3, KIT, KITLG, KL, KLF12, KLF17, KLF4, KLF5, KLF6, KLF7, KLHL1, KLHL13, KLHL29, KLHL3, KLHL32, KLHL4, KLHL40, KLRF1,
KMT2A, KMT2C, KMT2E, KMT5C, KPNA3, KRABD4, KRABD5, KRCC1, KRT14, KRT72, KRT86, KRTAP10-1, KRTAP10-3, KRTAP19-6, KRTAP2-4, KSR1, KSR2, KYAT3, LALBA, LAMA2, LAMA3, LAMB4, LAMC1, LAMP3, LANCL2,
LAPTM4A, LAPTM4B, LARGE1, LARP1, LARP4, LARP4B, LARS2, LASP1, LATS2, LBH, LBP, LBR, LBX1, LCMT1, LCN9, LCORL, LDAH, LDB2, LDLRAD3, LDLRAD4, LEF1, LEMD1, LGR5, LHCGR, LHFPL2,
LHFPL3, LHFPL6, LHX1, LHX6, LIAT1, LIFR, LIMCH1, LIN7A, LINC00692, LINC00908, LINC00923, LINC01098, LINC01100, LINC01101, LINC01549, LINC01550, LINC01551, LINC01559, LINC01561, LINC01619, LINC02089, LINC02872, LINC02877, LINC02898, LINC02899,
LINC02906, LINC02911, LINC02912, LINC02914, LINC02915, LINC03042, LINC03124, LINGO1, LINGO2, LIPI, LIX1, LMAN2, LMBR1, LMBR1L, LMBRD1, LMCD1, LMLN, LMNB2, LMO1, LMO4, LMO7, LMOD1, LMX1A, LMX1B, LNPEP,
LONRF2, LORICRIN, LOXHD1, LOXL2, LPA, LPAR1, LPAR3, LPIN1, LPIN2, LPL, LPP, LRATD1, LRATD2, LRBA, LRFN2, LRFN4, LRFN5, LRIG1, LRIG2, LRIG3, LRMDA, LRP1, LRP12, LRP1B, LRP5,
LRP8, LRRC1, LRRC32, LRRC3B, LRRC4, LRRC43, LRRC4B, LRRC4C, LRRC59, LRRC69, LRRC7, LRRC8D, LRRFIP1, LRRIQ1, LRRIQ3, LRRK1, LRRN1, LRRTM4, LRTM2, LSAMP, LSM14A, LSM6, LSMEM1, LSP1, LSR,
LTBP1, LTBP2, LURAP1L, LUZP2, LUZP4, LY86, LY96, LYG1, LYNX1, LYPD1, LYPD3, LYPD6, LYPD6B, LYPLAL1, LYZL1, LZTS1, MAB21L1, MACC1, MACROD2, MAD1L1, MAD2L1, MAF, MAFB, MAGEB10, MAGEB16,
MAGEB18, MAGEB6, MAGI1, MAGI2, MAGOHB, MALRD1, MAMDC2, MAML2, MAML3, MAMLD1, MAN1A1, MAN1A2, MAN2A1, MANEA, MAOA, MAOB, MAP1S, MAP2, MAP2K4, MAP2K5, MAP2K6, MAP3K1, MAP3K10, MAP3K13, MAP3K15,
MAP3K7, MAP4, MAP4K3, MAP4K4, MAP4K5, MAPDA, MAPK4, MAPKAPK2, MARCHF1, MARCHF10, MARCHF6, MARCKS, MARCO, MARK2, MARK3, MASP1, MAT2B, MATN1, MATN2, MATR3, MB21D2, MBD5, MBIP, MBL2, MBLAC2,
MBNL1, MBNL2, MBNL3, MC4R, MCHR1, MCHR2, MCPH1, MCTP2, MCUB, MDFIC, MDGA1, MDGA2, MDH2, ME3, MECOM, MED10, MED12L, MED13, MED13L, MED21, MED24, MEF2D, MEGF10, MEGF11, MEI1

Gene set: Pulse wave Arterial Stiffness index 21021 raw
